Organism: Xenopus tropicalis
Source: Gene Ontology annotations
Aspect: molecular function
Evidence codes: IBA biological aspect of ancestor; IEA electronic annotation

Genes annotated directly (1):
- chat: enables, IEA; IBA

GO term: choline O-acetyltransferase activity
Catalysis of the reaction: acetyl-CoA + choline = acetylcholine + CoA.
Identifier: GO:0004102
Parent terms: is a O-acetyltransferase activity
